Organism: Homo sapiens
Source: Harmonizome dataset CCLE Cell Line Gene CNV Profiles
Set type: cell line
Association: gene-cell line associations by copy number variation of gene across cell lines
Measurement: copy number variation by microarray

High copy number (285):
PSMB10, LCAT, PRIMPOL, LOC649352, CPA6, RHD, FAM66C, VIRMA, PAX5, FAM66A, GOLGA8T, CCDC7, CDYL2, PIWIL1, LOC100190940, FZD10, FZD10-AS1, SLC15A4, GLT1D1, LRRC42, RAN, LINC01257, STX2, RIMBP2, DRAM1,
SFSWAP, LRCOL1, P2RX2, WASHC3, NUP37, C12orf42, MMP17, STAB2, IGF1, SPIC, UTP20, ARL1, PMCH, MYBPC1, SYCP3, CHPT1, PUS1, DDX51, NOC4L, PXMP2, PGAM5, PARPBP, ADGRD1, GOLGA8EP, LINC00485,
ASCL1, SLC41A2, POLE, PHETA1, GNPTAB, MIR135A2, SLC5A8, MIR4303, MIR1251, TCP11L2, MIR4497, ANKLE2, TRPV4, GLTP, TCHP, CKAP4, GIT2, NUAK1, LOC100130238, SNORA49, EP400P1, ULK1, POLR3B, EP400, GALNT9,
ANKRD13A, C12orf76, ALDH1L2, PAH, ANO4, SLC17A8, GAS2L3, NR1H4, ACTR6, GOLGA2P5, CLLU1-AS1, CLLU1, MIR1827, BTG1, SH2B3, NDUFA12, LARGE1, CCDC63, PPP1CC, PRAG1, HVCN1, ACACB, FOXN4, MIR3922, TMEM263,
MTERF2, GOLGA3, FAM222A-AS1, FAM222A, CHFR, IFT81, ASCL4, PRDM4, PWP1, WASHC4, BRAP, NT5DC3, DEPDC4, SCYL2, HERC2P7, MIR3652, UQCC6, TDG, HSP90B1, PLEKHG7, LINC01619, MIR3612, KRT19P2, MIR492, CUX2,
MYL2, VHRT, NEDD1, SLC9A7P1, FBRSL1, ANAPC7, LOC728739, LOC643770, FICD, ISCU, SART3, CMKLR1, TCTN1, WSCD2, LOC100505978, CORO1C, CRY1, ATXN2, MMAB, NUTM2D, MVK, USP30-AS1, UNG, ALKBH2, USP30,
DAO, SVOP, SSH1, TTC41P, NR2C1, FGD6, ARPC3, GPN3, VPS29, FAM216A, ATP2A2, TMEM119, SELPLG, RAD9B, PPTC7, DCN, HCFC2, NFYB, C12orf75, KCTD10, ZNF605, RIC8B, UBE3B, ALDH2, ZNF10,
NOPCHAP1, RMST, MRPL42, UBE2N, SLC25A3, SNORA53, RFX4, GLT8D2, LOC100287944, MORN3, ORAI1, MAPKAPK5-AS1, LINC01089, SETD1B, ADAM1A, ERP29, TMEM116, HPD, RHOF, SNRPF, LINC02393, VEZT, MIR3685, MIR331, TMPO,
TMPO-AS1, LUM, APPL2, KERA, MIR5700, CEP83-DT, EEA1, ZNF26, SOCS2-AS1, SOCS2, ZNF268, ABTB3, RPL6, LOC440117, ELK3, CDK17, TMEM120B, LINC00943, BCL7A, PSMD9, CFAP251, FNTA, POMK, HGSNAT, LINC00939,
CCER1, LINC00615, TMCC3, MYO1H, FAM86B3P, ZNF140, USP44, AMDHD1, ACAD10, EID3, LINC00944, RNF34, NAA25, CRADD, MAPKAPK5, LINC00507, EPYC, LOC100128554, OAS3, OAS2, CEP83, PLXNC1, NTN4, TRAFD1, HAL,
LTA4H, IKBIP, APAF1, GARIN6, KCNH3, PRPF40B, MCRS1, FAM186B, NTS, CAMKK2, ANAPC5, KDM2B, LOC642361, OAS1, RPH3A, MLXIP, B3GNT4, DIABLO, IL31, LRRC43, VPS33A, METAP2, TBX5-AS1, TBX5, LOC100335030,
CCDC92, PLBD2, TUBA1C, TUBA1A, LMBR1L, DHH, TUBA1B, HECTD4, E2F7, AACS

Low copy number (87):
MIR506, FMR1-AS1, MIR892B, MIR892A, MIR510, MIR509-1, MIR508, PDZD4, MIR888, MIR509-2, MIR890, MIR507, MIR548I4, MIR514A1, MIR514A2, IDH3G, SDK2, FMR1, SRPK3, MIR509-3, MIR891B, MIR891A, FMR1NB, MIR514A3, MIR514B,
SSR4, PLXNB3, APOBEC3B, ABCD1, BCAP31, PNCK, SLC6A8, DUSP9, CCNQ, SPANXN2, APOBEC3A, SGO2, RRM2, LRRC52, LOC400794, ARL13B, MIR650, GYPC, FAM20A, ATP2B3, ANKRD31, BAIAP2, PNMA3, WASHC2C, AGAP4,
APOBEC3A_B, GET4, SUN1, MUC4, GALNT2, EYA4, DACH1, LINGO2, SKAP1, ELOVL2-AS1, LOC647859, ARFGEF1, IGLL5, CCZ1, CNTN3, CCNE1, SGSM3, BBS9, WLS, TTTY13, GNG12-AS1, AKT3, TGIF2LY, KCNMA1, LOC284395,
PCMT1, ZNF185, ARHGAP24, ADCY8, SRGAP2B, LCE3B, GMDS, GUSBP9, ALG1L2, SLC14A2, DAZ1, NAALADL2

Gene set: KE97
A immortal human stomach-derived cell line cell that has the characteristics: Human cell line derived from intraperitoneal metastasis of gastric cancer (Cell Line Ontology, CLO_0050806)
